Lysosome
Homo sapiens, Harmonizome dataset COMPARTMENTS Curated Protein Localization Evidence Scores 2025

A small lytic vacuole that has cell cycle-independent morphology and is found in most animal cells and that contains a variety of hydrolases, most of which have their maximal activities in the pH range 5-6. The contained enzymes display latency if properly isolated. About 40 different lysosomal hydrolases are known and lysosomes have a great variety of morphologies and functions. (Gene Ontology, GO_0005764)

Link: http://amigo.geneontology.org/amigo/term/GO:0005764
Set type: cellular component
Association: protein-cellular component associations by integrating evidence from manual literature curation
Measurement: association by literature curation

Genes (656):
M6PR, RNF152, EPDR1, VPS41, VPS4A, PDGFRB, WDR45B, PRSS57, CTBS, TMEM59, IFITM2, FNIP1, CTNS, MTOR, TMEM150C, SORT1, SRC, ANXA6, AP5S1, ATXN3, WDR81, FNBP1, GLMP, MYO7A, NAPSA,
VOPP1, HLA-DMA, SAR1B, SZT2, ABCD4, ABCD1, TMEM9B, TMEM97, PRSS16, DEPDC5, STXBP2, FTH1, RB1CC1, CXCR4, CXCR2, LAPTM4B, LAPTM4A, TFE3, UBXN6, TFEB, BCL10, TMEM9, FYCO1, HLA-DRA, RRAGD,
RRAGA, RRAGC, MAP1LC3A, PIK3C3, ANXA11, MAPKAP1, KCNK6, AKR1B10, CALCRL, SEH1L, ITFG2, ACP5, DEPTOR, SLC29A3, TMEM63A, STX3, DRAM1, DRAM2, SLC15A4, FFAR4, PLEKHM1, ATG16L1, HLA-DRB5, HLA-DRB1, SLC37A3,
GPR137C, LMBRD1, GPR137B, TMEM175, SLC30A2, UVRAG, DTX3L, TNFAIP3, SLC26A11, TRPV3, ARSG, SFTPD, WDR59, VAMP8, SEC13, NPRL3, NPRL2, SNAP23, LITAF, MCOLN1, SLC39A14, CLCN4, SNX14, ADA, WDR24,
CD1D, CD1E, RAB9A, RAB7B, IFITM3, CLN5, IFITM1, TSC1, MPEG1, VPS39, LRRC8E, ANKRD27, SLC39A8, SPPL2B, HYAL3, HYAL2, ABCA2, GPR155, SPAG9, MITF, ATRAID, ARSK, TM4SF5, BACE1, RHEB,
CD164, TSC2, LRRC8A, PLEKHM2, LAMTOR5, LAMTOR4, MEAK7, PIP4P2, TBC1D7, MIOS, CHIT1, CTSH, PRTN3, ATP10B, TMEM165, ARL8B, SLC31A2, RICTOR, PIP4P1, CTSO, ABCB9, FCMR, HGSNAT, SLC35F6, TYR,
GPR143, MFSD8, DEFA4, VPS33B, HLA-DMB, HPS6, PLD3, LAMTOR3, LAMTOR2, ABCB6, EPG5, GPR137, OCA2, SLC38A7, VPS13A, HCK, SLC49A4, HLA-F, MARCHF3, MARCHF8, SIDT2, SLC66A1, TMBIM1, TECPR1, RAB27A,
SLC38A9, SPAAR, P2RX4, CDIP1, VPS13C, VTI1B, SLC2A6, AP5M1, TRIP10, NCOA4, NCF1, HPS1, NCF4, RPTOR, FMOD, HPSE, USP5, C3AR1, UNC13D, SPAM1, USP4, NCF2, SRGN, HGS, TXNDC5,
PCYOX1, PRELP, KCNQ1, ADRB2, CPNE3, GAA, EGFL7, TINAGL1, TMEM106B, HRNR, GM2A, BCAN, DPP7, RAB12, RAB14, DPP4, PRICKLE1, MINAR2, SNX2, SNX1, SNX6, FABP5, PRMT1, NEU4, BORCS8,
MARCHF1, RMC1, BORCS5, CCT2, CCT8, ARSA, OGN, CBLIF, PGAP6, PLAAT1, VAMP4, VAMP7, MYL11, ADA2, SNAP29, NFAM1, RNF103-CHMP3, AP3D1, BGN, ATP8A1, RNF167, ATP6V1C1, KPTN, SCARB1, DYNC1H1,
VPS18, VPS11, VCAN, SQSTM1, SFTPA2, SLC15A3, ARHGAP45, AP1M2, IRAG2, BORCS7, AP1M1, BORCS6, TUBB4B, SLC7A14, PLAAT3, USP6, TM6SF1, SYT12, VMA21, CYB561A3, RPS6KC1, RNF183, PA2G4, CSF3, GYG1,
ARL8A, NAAA, AGA, AP2M1, GUSB, AP1B1, ATP6AP1, ATP6AP2, RAB44, TOLLIP, GNAI3, GNAI1, LAMTOR1, RRAGB, ATP6V1G1, VAT1, FRK, IDS, SLC11A2, GZMB, PDE1C, NDUFC2, SNCA, CFTR, HEBP2,
EGF, TOM1, C3, TLR9, TLR8, PRKCD, STARD3, NSF, PI4K2A, CDC50A, AP3B1, CP, NHLRC3, TLR3, TLR7, MYO6, VPS16, ENPEP, SLC48A1, ATP6V1D, ATP6V1F, ATP6V1A, TMEM192, TTR, ATP6V1H,
GC, HSPA8, RAB3D, TOM1L1, GCA, SNAPIN, SLC46A3, CEACAM8, CEACAM6, SLC2A8, ATP11C, ATP11B, ATP11A, ABCC10, TMEM25, VASN, CYB5R3, ENPP1, FPR1, AHNAK, AP1G1, CLTA, OCLN, CLTC, BST2,
CPNE1, NCAN, MFSD1, NCSTN, ATP6V1B2, HSP90AA1, RNF13, LAPTM5, ATP6V0E1, ATP6V0E2, CPPED1, RAB38, PIGR, DNAJC5, DNAJC3, RAB37, ATP13A2, GPLD1, AP5B1, RNASET2, ATP6V1E1, SLC12A4, CREG1, CKAP4, TCIRG1,
CHID1, KXD1, HSPG2, ADAM8, ITM2C, WDR41, PTGES2, BPI, IRGM, CHMP1A, SCGB1D1, IST1, LRP2, TRAPPC1, GDAP2, GALNS, COL6A1, LRRK2, AP2B1, OCIAD2, OCIAD1, MAPK1, SERPINA3, DAB2, RAB5C,
DNAJC13, AP3M1, ATP6V0A2, SPG11, CHMP2B, CHMP2A, GLB1, PYCARD, APOB, UNC93B1, ECE1, STK11IP, ACE, ACD, CPQ, PLA2G4E, ATP6V0A1, ATP6V0A4, LDLR, VNN1, PRSS2, DSN1, SERPINB13, PRKCSH, PSMD1,
TUBB, CST7, TMEM179B, KERA, AP2A1, AP2A2, GNA11, RAP1B, CMTM6, TPCN1, CHMP1B, PLA2G5, PPT1, PCSK9, FTL, SERPINB3, DAGLB, GLIPR1, GDI2, NAT8, LGMN, WDR11, CHMP6, STOM, GPC1,
ANKFY1, SMPD1, TIAL1, SLC36A1, MAGT1, CHMP7, CHMP5, LPCAT1, LNPEP, NPC2, NPC1, GGA3, SLC17A9, CHMP4B, CHMP4C, STS, SYT7, GPC2, GPC3, CTSA, CTSB, CTSD, CTSF, CTSG, CTSZ,
CTSS, GNS, LYZ, LYN, PLAC8, CRHBP, RETN, DEFA3, CTSL, CTSK, OSTM1, GPC4, GPC5, GPC6, ORM2, EEF1A1, EEF1A2, MNDA, DCN, IFI30, DEFA1B, BLOC1S1, STARD3NL, AP1S1, UBA52,
DEFA1, OMD, NAGLU, RAMP2, ANKRD44, GOPC, VLDLR, SURF4, SYNGR1, SPPL2A, GRN, SPHK2, VCP, CLCN3, CLCN7, CLCN6, RAMP3, PLA2G15, SESN2, MANBA, PRDX5, CD34, RNASEK, RNASE3, RNASE2,
SDC1, SDC2, SDC3, SDC4, BLOC1S2, FLOT1, CLCN5, CAP1, MPO, KCNE2, KCNE1, VPS26A, CUBN, SPNS1, RAB2A, CD74, TMEM79, RDH14, NKG7, AP2S1, SLCO4C1, SDCBP, CD63, DDOST, GRIN2B,
ZFYVE26, TPCN2, GNAQ, CTSV, SLC44A2, C1D, ACTR2, IDUA, NAPG, S100A7, LUM, STX7, DNASE2, PSEN1, ABCA13, ASAH1, TRPM2, SAR1A, ATP6V0D2, ATP6V0D1, PIP4K2A, FLCN, ARRB1, ACAN, ACTR10,
PADI2, ATP6V1C2, LAMP1, AGRN, IMPDH1, AP1S2, AP1S3, SGSH, MLC1, NAPRT, ATP6V0B, CSF3R, ATP6V0C, ABHD6, TRIM23, MFSD12, VAPA, ANXA2, MGST1, GNB2, CLN3, ZNF395, RAB7A, ANPEP, CSPG5,
CSPG4, B4GALT1, GGH, PRCP, GNB1, GNB4, AZU1, ELANE, PYGB, ACLY, VPS35, TCN2, FAF2, ACP4, CD68, LITAFD, MCOLN3, GBA1, SLC17A5, SIDT1, HLA-DQB2, LARS1, RNF19B, PPT2, ACP3,
HEXB, HEXA, GNPTG, CYBRD1, LAMP3, SLC11A1, VPS33A, RAB9B, HLA-DOA, HLA-DOB, PLEKHF1, HLA-DQA1, HLA-DQA2, GALC, FUCA2, ABCA5, CTSC, MAN2B1, NEU2, NEU3, MAN2B2, HPS4, LAMP5, B2M, HLA-DRB3,
LAMP2, CYB561, SCARB2, HLA-DPA1, SPPL2C, FUCA1
